# Hsp90ab1

Organism: Mus musculus
Source: miEAA, NPInter mature

microRNAs (32):
- mmu-miR-1192
- mmu-miR-129-2-3p
- mmu-miR-140-3p
- mmu-miR-153-3p
- mmu-miR-1950
- mmu-miR-1b-5p
- mmu-miR-20a-3p
- mmu-miR-217-5p
- mmu-miR-297a-3p
- mmu-miR-297b-3p
- mmu-miR-297c-3p
- mmu-miR-338-3p
- mmu-miR-448-3p
- mmu-miR-450b-3p
- mmu-miR-465a-3p
- mmu-miR-465b-3p
- mmu-miR-465c-3p
- mmu-miR-466a-3p
- mmu-miR-466b-3p
- mmu-miR-466c-3p
- mmu-miR-466d-3p
- mmu-miR-466e-3p
- mmu-miR-467g
- mmu-miR-495-3p
- mmu-miR-6240
- mmu-miR-669h-3p
- mmu-miR-669k-3p
- mmu-miR-680
- mmu-miR-705
- mmu-miR-7a-1-3p
- mmu-miR-883a-3p
- mmu-miR-883b-3p
